GO term: adenosylhomocysteinase activity
Species: Xenopus tropicalis
Database: Gene Ontology annotations
Description: Catalysis of the reaction: S-adenosyl-L-homocysteine + H2O = adenosine + L-homocysteine.
Identifier: GO:0004013
Parent terms: is a hydrolase activity, acting on carbon-sulfur bonds
Aspect: molecular function
Evidence codes: IBA biological aspect of ancestor; IEA electronic annotation

Genes annotated directly (1):
- ahcy (adenosylhomocysteinase): enables, IEA; IBA

Shown not to apply (1):
- ahcyl2 (adenosylhomocysteinase-like 2): enables, IBA
